# pars intermedia

Organism: Danio rerio
Source: FishEnrichr library Anatomy GeneRIF Predicted zscore
Set type: genes predicted for the term from their co-expression with genes already linked to it

Genes (26):
cga, sox32, npas4l, gsc, has2, hes3, smtlb, chrd, ctcf, wnt8a, cdx4, selenon, hdac1, itga5, cart4, snai1a, znfl1, tdgf1, sall4, wnt8-2, hspb7, akap12b, rnf207b, gh1, popdc2,
fgf8a
